Organism: Homo sapiens
Source: Enrichr library Orphanet Augmented 2021
Set type: genes associated with a disease
Resource: http://www.orphadata.org/

Genes (101):
ATP13A2, TRIM8, TESK1, CNOT3, LASP1, GSK3A, REXO1, CAPZB, PPP1R12C, TMEM214, RAB11B, ATP6V0C, FHIP2B, RAB7A, RIPOR1, FBRS, SYVN1, MED15, POLR2A, PACS1, STRN4, SBNO2, CAMTA2, ATXN2L, CTDNEP1,
SEC16A, TICAM1, MED25, PNPLA2, MAPK3, ZMIZ2, TTYH3, TFE3, ACTN4, CAPNS1, SLC38A12, SCAF1, DVL3, GNB2, MARK2, CIC, ZNF865, MINK1, BICRA, PLBD2, SELENON, AP2A1, CHERP, GAK, PTPN23,
SP2, MBD6, RFX1, SF3A2, PRKCSH, NCOR2, SETD1B, ATN1, RELA, PPDPF, QSOX1, GPR137, MYH9, CAPN1, CC2D1A, ARHGAP1, ARHGDIA, MBOAT7, PRR12, SSH3, TBC1D10B, FURIN, WASF2, RAB1B, PRKACA,
PCNX3, PPARD, SCAMP4, PIP5K1C, UBALD1, MAP1S, CIZ1, VPS37C, ZC3H3, LRP10, MROH1, CRTC2, PXN, SAMD4B, SLC9A1, BCL9L, MGRN1, ZNF213, PGAP6, TMEM184B, SH3GL1, DNM2, DLGAP4, EPN1, CSNK1D,
ZYX

Gene set: Progressive autosomal recessive ataxia-deafness syndrome ORPHA:448251
